# abolished protein localization to plasma membrane, with protein mislocalized to cytoplasm, during glucose starvation

Organism: Schizosaccharomyces pombe
Source: PomBase single-locus phenotype annotations

A cell phenotype observed in which the localization of a protein to the plasma membrane is abolished when the cell is subject to glucose starvation, and the protein is present in the cytoplasm instead.

Genes whose perturbation gives this phenotype (4):
- gad8 (serine/threonine protein kinase (AGC family) Gad8): gad8-ts (unknown, Not assayed or wild type, microscopy) PMID:25411338; gad8delta (deletion, microscopy) PMID:34028542
- ksg1 (serine/threonine protein kinase Ksg1): ksg1-ts (unknown, Not assayed or wild type, microscopy) PMID:25411338
- ste20 (target of rapamycin complex 2 subunit ste20): ste20delta (deletion, microscopy) PMID:25411338
- tor1 (TORC2 serine/threonine protein kinase Tor1): tor1delta (deletion, microscopy) PMID:25411338; tor1delta (deletion, microscopy) PMID:34028542

Identifier: FYPO:0004839
Synonyms: abolished protein localisation to plasma membrane, with protein mislocalised to cytoplasm, during glucose starvation; abolished protein localization in plasma membrane, with protein mislocalized to cytoplasm, during glucose starvation; abolished protein localization to cell membrane, with protein mislocalized to cytoplasm, during glucose starvation; abolished protein localization to plasma membrane, with protein mislocalized to cytoplasm, during glucose depletion; abolished protein localization to plasma membrane, with protein mislocalized to cytoplasm, during glucose deprivation; protein localization to plasma membrane abolished, with protein mislocalized to cytoplasm, during glucose starvation
Parent terms: is a abnormal protein localization to plasma membrane; is a protein mislocalized to cytoplasm
